# histone H3K4me/H3K4me2/H3K4me3 demethylase activity

Organism: Candida albicans SC5314
Source: Gene Ontology annotations
Aspect: molecular function
Evidence codes: IBA biological aspect of ancestor; IEA electronic annotation

Catalysis of the removal of a methyl group from a tri, a di or a monomethyl-lysine residue at position 4 of the histone H3 protein. This is a dioxygenase reaction that is dependent on Fe(II) and 2-oxoglutarate.

Genes annotated directly (2):
- CAALFM_C105750CA (uncharacterized protein): enables, IBA
- CAALFM_C400260WA (histone demethylase): enables, IEA; IBA

Identifier: GO:0034647
Synonyms: histone demethylase activity (H3-K4-me3 specific); histone demethylase activity (H3-trimethyl-K4 specific); histone H3-tri/di/monomethyl-lysine-4 demethylase activity
Parent terms: is a 2-oxoglutarate-dependent dioxygenase activity; is a histone H3K4 demethylase activity
